# skn-1 (BZIP domain-containing protein;Protein skinhead-1)

Organism: Caenorhabditis elegans
Source: ChIP-Atlas target genes
Method: ChIP-seq peaks within 1 kb of the transcription start site, averaged over public experiments; at most 1,000 genes are listed

Genes ranked by mean peak score (1000):
osgn-1, cdc-48.1, C06A1.6, wdr-23, rpt-2, aps-1, rpn-12, rad-23, rpn-3, hsp-110, rpn-1, ribo-1, rpt-4, nfyc-1, scc-1, rpn-5, fbxb-58, ins-39, C02D5.4, tasp-1, rnf-113, K01G5.10, rpl-3, rpl-11.2, bec-1,
rpb-3, pas-4, glrx-10, rpn-7, F49C12.9, nhr-84, rpn-11, rpl-35, K07D4.2, eelo-2, ska-3, rps-12, fust-1, rpt-3, E01B7.2, C06H5.8, pbs-7, F39H11.1, gst-5, frm-5.2, rpt-1, puf-12, pas-7, pbs-4, T27A8.7,
rpl-18A, Y17G9B.5, F19G12.9, npl-4.1, cyc-2.1, rpl-15, K11H12.8, K11H12.1, mrp-2, iff-2, F54C9.14, C35B1.5, C35B1.2, F59E12.6, F59E12.15, rpn-2, C23G10.7, C26H9A.3, use-1, pas-3, chp-1, gst-7, aqp-11, tra-3, dld-1,
nspg-9, puf-9, atat-2, trap-2, ile-2, npl-4.2, eif-3.L, rps-28, Y41D4B.4, pbs-1, K08D12.3, rpn-13, let-767, rfc-4, eef-1A.1, rps-19, hsr-9, rps-20, ekl-4, mig-5, cct-1, eif-3.C, rpl-12, lin-54, F28C10.3,
Y80D4G.2, zfp-3, ufd-3, C05C10.5, Y57G11C.8, C56G2.9, top-2, npp-3, ZK1248.17, H41C03.3, spcs-3, K12H4.5, K12H4.3, cox-5A, rps-15A, polh-1, plrg-1, T24D8.6, rpt-5, rad-8, rpl-37A, bop-1, rps-3A, ifet-1, sec-61.G,
F32D8.13, clec-9, jtr-1, Y77E11A.7, comt-3, atx-2, ecps-1, tag-340, nhl-2, K12H4.6, set-16, drr-2, W09C5.12, mrpl-45, Y119D3B.12, mdt-6, Y57E12AL.6, Y57E12AL.1, ddx-17, aip-1, mog-4, ntl-11, wapl-1, htz-1, F32D8.7,
epg-9, malt-1, ceh-38, rpt-6, his-72, dpy-22, Y105E8A.14, rps-23, dpm-3, F07H5.13, dpy-23, pas-5, eef-1A.2, cnk-1, F17E5.2, Y59A8B.24, pbs-3, mcrs-1, atp-1, rpn-6.1, F57B9.1, Y62E10A.3, egl-30, C53H9.4, serp-1.1,
F53A3.7, cct-8, Y55F3AR.2, nhr-182, F41B5.12, sco-1, C01F1.6, rml-4, eef-1G, ctf-4, dnsn-1, C24H12.4, bag-1, gmps-1, cap-2, rab-18, par-2, kbp-4, egg-5, hsp-3, C15H9.5, set-21, rpl-7A, C55C3.8, T26A8.4,
pdtf-1, gpap-1, scpr-1, fdx-2, lig-4, akap-17A, clk-2, F59A6.11, C07H6.2, cdc-48.2, skn-1, eif-3.B, fbxa-90, efl-1, cebp-1, rpn-9, T06D8.9, pqn-59, seip-1, cbp-1, hat-1, M03C11.3, gst-1, rps-10, klp-18,
cogc-2, tmem-39, Y94H6A.3, wip-1, larp-1, rpl-22, ify-1, wshc-2, nra-2, lin-53, vha-15, hsp-90, C47E8.4, C47E8.11, mif-4, ipla-6, rbc-2, ndua-8, Y54F10AM.15, mfsd-13.1, imb-1, mrps-7, Y57G11C.3, rpoa-12, pas-1,
gcs-1, tba-2, C47B2.2, rab-7, mex-1, W03C9.5, vps-39, taap-1, fbxl-2, T14G11.1, akir-1, gclm-1, F48A11.4, T13C5.6, C14F11.7, ZC13.1, F20D12.12, rps-15, F36A2.9, usp-4, rsp-6, cdt-1, C33H5.13, attf-2, F09G2.2,
czw-1, tipn-1, glit-1, dnj-14, prp-8, bath-42, sms-2, arr-1, rps-4, Y43B11AR.3, rps-13, nhr-104, nfx-1, R11E3.1, Y105C5A.1272, Y105C5A.1268, tim-1, Y75B8A.23, ntl-2.1, cept-2, usp-14, ufd-2, zip-2, swp-1, rpl-23,
lin-7, Y54G11A.9, Y54G11A.17, elof-1, swsn-3, rpl-35A, farl-11, rabr-1, rpl-5, col-38, F36A2.7, sqst-1, nhr-57, acl-4, tbc-14, hpr-17, egl-5, agt-2, F32A11.1, F09E5.3, cox-6B, nduc-2, Y71H2AM.20, W06H8.2, lsy-13,
prel-3, ttc-7, ddp-1, sqd-1, C09B7.2, csn-5, ndab-2, asb-2, trf-2, nrde-2, atad-3, pafo-1, ztf-7, nipi-3, hsp-60, Y22D7AL.10, rme-4, pfd-1, F01G4.6, eef-1B.1, aco-2, misc-1, B0432.10, T02E1.2, uggt-1,
eef-2, clsp-1, vig-1, pas-2, ZC506.1, D1054.1, mel-46, rpl-28, mrpl-49, haf-9, zfyv-19, rpb-11, W01G7.4, nhr-228, lin-9, atp-2, C34E10.12, C34E10.10, dnj-11, F38A5.2, vps-22, C27F2.9, xbp-1, ppm-1.A, M02F4.2,
ndk-1, cert-1, icd-2, tub-2, Y71G12A.5, Y39B6A.43, F44E7.4, mrpl-9, kin-3, phb-2, tre-1, dad-1, prp-19, emb-1, K10D2.5, C37C3.9, C37C3.2, C37C3.18, R04F11.5, R04F11.2, srr-10, rpl-36A, nuo-1, nbs-1, clic-1,
C09H10.4, epn-1, cpsf-1, nkat-3, mocs-1, pigm-1, B0491.6, sec-15, mif-3, F13G3.10, C28G1.2, eel-1, bet-2, cmtr-1, rsl-24D1, rhy-1, Y25C1A.8, sec-24.1, pkhm-2, pir-2, unc-14, mans-3, rpl-14, lam-1, W03F8.4,
rab-14, npp-14, cel-1, cdc-6, acin-1, spc-1, npp-8, F17A9.4, C14A11.9, immt-1, mdt-19, apb-1, hmgs-1, F25B4.4, smu-1, imb-3, rpl-41.2, rpl-41.1, gnrr-1, maa-1, C18D11.3, C27C12.4, C27C12.1, rcat-1, F13C5.2,
C34C12.8, his-37, C50F4.6, vps-25, Y73F8A.26, gst-27, gst-26, fau-1, rpl-39, mig-38, F40F11.3, C26F1.3, simr-1, ZK637.4, ZK637.14, C06A5.3, ppm-1.G, dagl-2, alh-11, T17H7.7, fipr-17, Y48A6B.3, smg-8, pqn-51, K11D12.14,
abhd-5.2, ruvb-2, T22D1.18, rpl-6, rsks-1, citk-1, nlp-4, F59C6.18, mtm-3, spn-4, spe-39, rbm-39, atg-3, wrt-5, pcn-1, ears-2, uncp-18, F02C12.3, pas-6, CD4.11, alh-1, btbd-10, trap-3, sec-61.B, otub-2,
cdk-7, unc-116, R05D3.6, hyls-1, hpo-9, dhhc-9, Y53C12A.6, T28B8.1, rplp-1, phb-1, rpl-27A, mcm-3AP, C18B2.4, set-4, abcf-2, T27E9.2, ubxn-2, lsy-2, tmem-107, rps-26, srpa-68, srh-16, snr-4, hst-2, wdr-46,
sym-4, drap-1, rps-27A, rpl-9, lpd-7, rsp-4, ndx-6, B0284.3, nos-3, Y53C12B.1, set-26, tsr-2, snr-6, atf-6, Y49E10.16, brc-1, acs-19, rpl-13A, W05H12.4, lias-1, C01A2.1, aakg-5, unc-33, vha-12, hrpa-1,
F16B12.6, mrpl-28, cyn-3, C04A2.15, wwp-1, spin-4, rsp-3, pam-1, vha-1, sqv-3, nfki-1, C04A11.5, F39E9.14, Y39G8B.2, Y58A7A.3, vbh-1, mrpl-17, nhx-5, F13H8.2, hrg-1, clu-1, prp-40, cpt-2, C08F8.9, slrp-1,
aat-3, gtsf-1, syf-2, imp-2, enpl-1, W02D3.4, W02D3.13, K04G7.1, smc-5, pola-1, Y47D3A.1, epg-7, C14B9.3, Y73B6BL.29, snrp-40.1, hsp-6, F08G12.3, C37H5.5, egl-17, fbxc-19, fbxa-3, dnj-13, F54D5.9, supr-1, dnj-28,
orc-5, dnj-9, cyb-1, math-33, erfa-3, cdk-11.2, rps-16, mut-15, fib-1, sly-1, sip-1, pdhk-2, ikke-1, fbxc-54, atg-9, R107.2, F23F1.5, vps-32.1, icd-1, C56C10.7, C06B3.7, C06B3.6, pabp-2, marc-3, vps-72,
C17E4.11, rps-24, clc-23, tbc-11, tag-30, pifk-1B, let-92, ech-2, F08G2.5, R11.4, rpl-38, ubq-2, frg-1, ZK1010.2, aipl-1, panl-2, mes-2, rpl-37.1, rab-5, nmat-2, cdk-5, K08D8.6, snrp-3, nhr-47, dnj-19,
tomm-20, thoc-7, rpl-29, B0513.4, tag-281, tag-280, klp-13, haf-3, F57A10.2, pinn-1, nucb-1, pdi-6, K07A12.5, tba-1, cox-5B, hrpu-2, hrpf-2, eif-2Bbeta, bli-6, Y58A7A.5, Y47H9C.8, C36B1.9, spe-15, lin-36, klp-6,
C18B12.4, rpl-31, Y87G2A.18, Y87G2A.1, sac-2, rsp-2, rsp-1, mekk-3, trr-1, cnp-3, C47D12.2, gex-3, Y42G9A.3, nhr-49, vha-8, C17H12.2, rps-21, ife-1, acaa-2, snb-1, abcf-3, gldi-8, F42A10.5, phm-2, let-70,
klc-1, atg-7, npp-12, T23H2.3, wht-3, har-1, aak-2, F55C5.17, F14F9.4, T07F10.3, ubc-7, eat-16, spas-1, enee-1, rme-1, hex-3, fbxb-85, tmie-1, sir-2.2, Y57G11C.5, H35B03.2, tag-65, ccz-1, F10E9.7, F10E9.5,
F10E9.4, trap-1, spcs-2, rpl-4, mrg-1, ipla-2, dhhc-3, H05C05.2, B0041.8, pph-4.1, cyc-1, Y75B8A.31, chmp-7, K05C4.7, dhs-25, chd-7, atp-3, F55A11.6, F27C1.2, D1005.4, D1005.10, mai-2, B0546.4, cup-14, ndub-8,
T10E9.8, T10E9.2, sor-3, prdx-2, F54D10.5, npp-19, cct-7, T28B11.1, T10B5.4, mak-2, C43G2.3, zyg-1, sam-4, ddl-1, K08D8.1, F59E12.17, lgg-2, chk-1, patr-1, dna-2, mek-5, eif-3.E, C37A2.8, B0511.17, uev-1,
F56C9.10, F39B2.3, set-25, aagr-3, spk-1, rheb-1, B0464.9, unc-115, tin-9.2, ints-8, exos-4.1, dli-1, sucl-1, smr-1, rpn-8, pbs-2, mrps-6, eif-6, bmy-1, F21D5.7, F21D5.6, F09E5.11, rps-17, isy-1, cct-6,
alh-9, ahsa-1, C01G10.7, kle-2, F13A7.14, C29E4.12, nduf-2.2, dlc-1, pole-3, C49A9.10, unc-16, ZK1098.12, Y56A3A.7, rpl-30, pab-1, mev-1, ced-9, T07C4.12, miz-1, F31E3.12, taf-12, mrpl-55, eef-1B.2, F37F2.2, smc-6,
pcs-1, ima-2, pde-12, rpl-18, cyp-33C7, cyp-33C6, ucr-2.2, try-3, rae-1, mrps-21, jmjd-1.2, best-9, F29B9.11, C07D8.6, Y17G7B.18, C33A11.2, snt-2, rps-29, lin-23, rpl-23A.2, C34B7.1, metl-1, acs-6, ngat-1, pcyt-2.1,
atgp-1, mpk-2, Y18D10A.4, sas-6, pqn-41, hxk-2, cdk-9, Y45F10D.7, B0524.6, vps-60, mrpl-37, lin-38, ahcy-1, dpsm-1, F41E6.15, let-630, hcp-6, cgh-1, C07H6.9, sap-140, rab-19, Y62E10A.23, Y62E10A.20, lrpr-1, Y41E3.1,
mdh-2, F20H11.4, dbt-1, rde-4, cox-14, Y70G10A.4, rbd-1, nhr-1, T23F6.3, C06A6.2, F09E5.8, rbg-2, pbs-5, lgg-1, Y54E10A.6, T22C1.12, fbxa-63, rps-3, sna-3, F54H12.10, dnc-2, unc-58, unc-40, npp-7, bre-4,
Y73E7A.1, W09G10.9, hrpk-1, sas-4, ess-2, F42H10.2, F10E9.11, F10E9.10, ins-13, sre-47, mec-6, Y53F4B.9, Y53F4B.11, C14B1.3, col-85, siah-1, rpl-17, aps-3, Y48G8AL.7, chst-1, C41C4.9, sti-1, spe-48, npp-18, spgt-1,
pqn-21, cye-1, akt-2, sdha-1, ash-2, nosr-1, rbm-25, W04D2.4, T28H10.1, nhr-237, ufbp-1, nhr-142, F44E7.9, usp-3, tpp-2, sgt-1, rps-6, rbbp-5, his-24, fbxa-75, ZK470.2, rsp-8, ZK1290.5, vps-4, C09E9.1,
ftn-2, F47D12.9, acr-17, F53E10.1, C36E6.2, frm-10, rnf-1, ppm-2, ints-1, rpl-10L, ints-11, F10B5.2, K11D2.4, samt-1, manf-1, crh-1, mrpl-15, smvt-1, nduf-11, ife-2, gst-12, kgb-1, cnnm-2, T07A9.12, R04E5.9,
zwl-1, mrck-1, dot-1.1, romo-1, gsr-1, madf-8, gtbp-1, glt-3, K08F4.3, tbb-1, rib-2, nra-3, twk-5, C04C11.25, gst-13, srv-21, pcaf-1, ccar-1, rbx-1, mdt-26, ift-43, fut-3, fasn-1, ZK287.7, C09H10.5
